# MYOG MYOCYTE MM9

Organism: Mus musculus (genes given as human orthologs)
Source: ChEA3, ENCODE ChIP-seq library
Content: genes bound by the factor in one ENCODE ChIP-seq experiment

Putative targets (3215):
CCDC71 STYXL2 SFT2D2 CIDEA LRRC17 YWHAQ METTL22 VPS51 CKB PNPT1 RNPS1 SLC9A2 YES1 CCNT2 SNHG11 ST3GAL2 MAGED1 IP6K2 TMEM38A CACNG1 METTL25 ASB16 PREP TMEM87B GSPT2
NT5DC1 FHIP2A PLAAT5 ATG16L2 RPL35 ASIC4 EFNB2 GLRB TAS1R1 PEX13 TCTN3 ALG12 FBXO33 RBBP7 MACROD1 FOXS1 PITX2 CENPN TANGO2 DNAJB6 WDR70 ZBP1 ACSL1 MRPS9 TOR3A
SLC25A24 LNX2 PTBP1 PPP3CC SCNN1B CDK2AP2 PGAM1 ITPRID2 PRPSAP1 TMBIM4 ING5 AREG SEMA4C TNNC2 MLLT11 ARF4 IFT54 PALM3 SCFD1 KIF3C SYNPO2 SNX8 CDK19 NEMP1 PASK
GOPC ZBTB18 PPARD SLC2A6 JSRP1 AIF1L TNK2 CPSF2 GRSF1 SRPK1 GPCPD1 DVL3 PPFIBP1 SELENOS SS18L1 MINDY1 DFFB NFYC STXBP5 TRIM63 PPAN AP2M1 GATM FITM1 CAD
CIZ1 CALM1 ZDHHC17 PKIB KDELR3 PKIA GLTP TCN2 ATP6V0A1 CACNB1 ADH5 HAS2 PFDN2 RAB3C STX2 GXYLT1 ADO APPL2 GNPDA1 DDX3X PSAT1 CTSB CDIP1 HSPA13 KANK4
CDH15 ERRFI1 BLOC1S1 MRPL45 KPNA4 CSE1L PPP1R13B GUF1 USP10 MIR7-2 CAPNS1 TMCC1 PIGQ CCDC137 RSAD1 ETFBKMT NKAIN2 GPR20 EXT1 RAB10 ORC5 SYNE3 GLP1R SNX11 RAB32
NSG2 MIX23 LACC1 MDM2 SNAI1 DNAJC14 FIP1L1 WDR12 SCRIB SMAD5 IPO9 MRS2 TNPO3 PMEPA1 MRPL49 ALAS1 LMF1 RNF6 CYGB SRL RNF19B FAF1 GUSB GOT1 LARS2
CD82 MFSD11 FEM1B EIF3H ETNK1 TMED9 TBCD KLHL25 CTNNB1 HTR2B IFRD1 PLAGL2 DLST EIF4H LMOD1 ORC3 TPST2 CBX7 TMCC2 ZFP3 HIBADH KCTD18 ASXL2 DOP1B GFRA1
UCK1 HCN4 STARD6 ZDHHC21 ZBTB42 SPATA32 FOXK1 RELA INPP5E PIGL FGF5 INHA GHR HIF1A FSD1 BEX1 EVA1C IGFN1 NUDT17 NID2 APOC2 HMBOX1 PKP1 CPED1 HS3ST3B1
PRXL2C PMP22 VMP1 PLOD2 AIP LAMTOR2 RBMXL1 ARHGAP39 DRG1 SFXN5 B4GALT7 ITFG1 CLIC4 ASB2 AUP1 COMMD9 NRDC LDLRAD4 NRAP MIR5100 DDX56 ANAPC10 AFAP1L1 CTSD LYRM9
PPP2R1A PIP4K2C IL6ST AGFG2 LEMD2 HK2 EIF4G1 IFFO1 STX11 NAE1 FBXL18 TRPM4 NLK MYL11 FUS ATAD1 NDUFC1 HABP2 STX4 RRAGA RAD23A DDHD2 LURAP1L APEX1 RBL1
NR4A1 FUNDC2 NCOA2 CABLES2 VIPR2 NKX2-2-AS1 ETS1 ABHD8 KRTAP1-5 TMEM151A LNPEP TNNC1 ATF1 IGFBP7 SLC2A4 HTRA2 GPAA1 F5 DNAJB9 SLC68A1 PPP2R2A ANKRD11 AAMDC PIAS4 PLEKHM3
FBXL8 SPOP PARVB KCTD7 KIF1B DAXX RNF145 TRIM37 COQ10B ILK TOMM20 ACTR3 USP8 SMARCD3 SCYL3 ANKRD1 DHRS13 EFEMP2 SH3BGR SLC27A3 PTHLH SOS1 DPY19L1 RPA1 COPRS
LINGO2 SEC16B PSPH SSBP1 BMP6 IRX5 CREB1 LSM14A EHBP1L1 PTEN ARID3A IRAK2 NDE1 HPS5 ANKEF1 ESYT1 LSP1 PRR23A TBPL1 CCN2 XRCC6 KRT80 ERLN PLPP2 FOXN2
KLHL41 SMG6 ALDH1A3 ERP29 NCEH1 GNB2 NSFL1C SKP1 U2SURP NRF1 TTC21B GPATCH2L ACTA1 ATXN7L1 CXXC5 PRKACA FRMD6 TSPYL5 BMS1 AVL9 SSBP2 ABCF2 MMAB SLC7A10 EHMT2
CHD4 ALDH4A1 VAPB IGSF11 ITGA6 XPNPEP3 TMEM121B RNF185 BIRC5 TMEM120B BOLA3 TUBGCP3 CPLX3 CBLB SRPK3 CAST BECN1 ASB5 GSTZ1 RAB3IP SPSB1 VAC14 ANKS3 UBAC1 PLPP7
PCMTD1 VPS8 MITD1 FGF11 ATIC ZNF276 GBE1 TNNT1 CCNO CDK5R2 DNAJC25 MORF4L1 KPNA1 PTPN11 NAPB RACGAP1 SKIC8 NFE2 TALDO1 FIGNL1 DPH7 DENND6B MTSS1 PLA2G6 ARNT
PDS5B RGS2 TTLL7 HACD3 CYB5B RIT1 NDRG1 PIP4P1 SLC22A15 UAP1L1 EPOR WDHD1 SMIM7 SCAMP5 SOCS6 ACP2 CEP131 NOB1 PPM1F XRCC1 UACA APPL1 ACTN4 SLC25A1 POR
PPP4R3A PRKN PTCD2 EXOSC9 NEK4 RYR3 ADSS1 CSRP1 RNASEH1 CFAP20 SLC30A9 ZC3H15 VTA1 POLR3K WWP1 FARP2 ABRAXAS1 BOD1L1 SLC27A4 TAF12 OTUD7B PRKCE FBRSL1 NCS1 SIMC1
ODAD4 MIEF1 ATM NRBP1 GNMT COX7A1 GPR146 ITGA7 PPP1R37 RIC3 NDUFA6 STIM2 GPR132 UCHL5 ARHGAP42 TIMM22 ZFP82 NME4 FCHO2 ATG5 RAD1 MYADM CSNK1G2 ARHGEF10 YWHAE
MKNK2 ARMCX4 BRMS1 LUC7L2 BPNT2 HELQ KIF19 OTULINL TXNRD2 EIF3L MECP2 KLF2 WDR43 NUBPL ASCC2 SYNGR1 CAPZA1 TMEM42 USP18 HOOK3 SMYD2 PKD2L2 NOL3 SNRNP27 CEMIP2
TGFBI OSBPL7 NSL1 FHL2 CCAR1 CORO7 LBR IST1 NUS1 BIN1 SNRPC PDPK1 USP15 SNX7 SERTM1 SNN KRTCAP2 FAM162A POLR1HASP CUEDC1 LRRK1 ATP2C2 CHSY1 SPART CHIC2
STK40 AACS ARHGAP44 SEMA4D CCDC92 GHITM MIR22HG ATPAF2 PNPLA8 SLC17A5 THAP6 EIF4A3 NT5E CEP78 CHD1L AKT2 RGMB RAB43 PGM5 ETFRF1 AP5B1 GTPBP2 HDGF AHCYL1 PCYT2
SFXN3 CHD9 ESPN PLK2 MCPH1 CCDC88C PLEK2 JUNB POLR2J CDC16 RHBDF1 CCDC87 YAE1 E4F1 CCNC MIR22 SYTL1 SMIM13 XPNPEP1 DUSP3 BMF DDX31 CHMP6 CPNE2 TNC
MAPRE1 NCK2 AFTPH MARS1 DCAF8 IPPK PTGIS PJA2 PTGES3L ISCU MAGI3 CENPT HMGA2 CALML4 BTBD8 TRAFD1 GLIS2 DUSP13B COQ8A ANK1 MT2A FZD3 TLE5 ZFP41 P2RX5
LRATD1 PSMD12 CRTC1 PCLO OSBPL5 PPP4C POLD2 CALML3 SHISA2 ZDHHC12 BNIP3L KYAT3 VMA21 ADPRH NEIL1 MON2 EGLN1 RUNDC1 KLHDC8A CRKL USP24 PIH1D2 ANKRD13D MND1 DICER1
PAXIP1 TRMT10A PKN1 ESYT2 WBP2 GAR1 PPP2R5A CGRRF1 TSPYL2 PPAT MLYCD RASSF7 FMN1 LETM2 SNX1 GGACT H6PD INTS10 ORMDL1 KLF3 RHBDD3 TFB1M AHI1 PLIN4 CHRND
AK3 SEC31A RNF103 DIABLO IRF2BP1 ARHGAP23 TSEN15 C1QL1 ARHGAP28 AKAP1 CCND3 SUN1 ERI3 SDHA CCNB2 TAMM41 TAF3 CAVIN4 MED27 DPH1 ANO10 PKN2 FBXO10 MPZL1 DUSP22
TRMT2A PIGM UBE2D3 MANF PRSS36 LIG4 MIRLET7I DENND1B UGGT1 UNC50 TEX261 ZC3H14 SUMO3 SPG21 WDR27 CPA1 PDLIM3 OPRD1 DOK7 CCNL2 AP2B1 LYPLA1 MYO10 CEP152 ACTRT3
LSM2 ACKR3 GNL3 UCKL1 UROD AFG1L BTF3L4 OSGIN2 EXOC3L1 LSS ERLIN2 SLC9A1 RABGAP1 PSIP1 BRSK2 PRKAG3 GTPBP10 RAB11FIP3 ENHO SF3A3 MTF1 GRB2 ZFP28 CCDC15 PNMA8B
E2F4 SGCB CIMAP1C PTGS1 TOR1AIP2 KANSL3 CLCN7 CTDP1 SPTLC2 JMY PSMG2 LACTB2 EEF2 MYL6B CLASRP FGFR3 GCLC SULT2B1 SPINK4 BCAP29 COG2 PTGR2 CALCOCO1 STRADB OXLD1
RPS6KA1 SMU1 ENPP4 TMEM119 SS18 RCBTB1 RTN4 PRDX3 PLXNA2 DOLK ADRB2 TRMU DNAJC7 CASQ2 SAFB2 POLR2E STAT1 THUMPD3 YTHDF1 PPP2R3C NFYB PRKAR1A SLC35D4 EPN1 ATAT1
DCAF5 ARVCF LPAR1 ABLIM2 SRP68 ITGA4 USP4 UTP15 NFKB1 WDR45B CTF1 TEX30 PUM2 ST6GAL1 CHST11 DLL1 SYNJ1 POFUT2 KLHL8 DAG1 MOB3B CNTN2 LRWD1 WDR47 SPAG9
SNX14 HGFAC KAT8 AIG1 CDK4 MPHOSPH10 TRAPPC2L SMARCC1 DNAJA2 DEGS1 CENPW NRON EPHB3 ADAMTS1 CAND2 EXOC6B MTIF2 PLCG1 RUNX1 TNRC6B CCDC134 HAUS4 GPR68 AMPD2 LIX1L
TMEM109 TPCN1 RPS6KA3 WDR73 HASPIN ATRAID BCL7A LRIG1 NUP210 RIN3 PLEKHA8 ADAMTS2 TRIAP1 PHF7 PXDC1 CAPN1 RPLP2 GM2A INSIG1 ADAP1 NEXN FUOM TTC13 STYX CRAT
FARSA MAN2A1 DOHH YAF2 PRDM1 SQLE ART1 POMGNT2 RC3H1 SDC4 SMG5 PACRG ST3GAL3 RAMP2 UBQLN1 TGFBR2 CRBN ZNF250 ASRGL1 DNAJB4 PLCB3 OGDHL RRP15 TNNT2 KDM1A
ACOT12 GAN MFSD2A AMDHD1 EIF1 UBE2K COX19 TMEM208 CHMP4B TSFM MYMK DCAF1 WDFY2 FAU SMIM5 ACTB TAF10 PTPRK PTPRS PISD CLTB DENND5B SLC16A12 KSR2 CDK7
AKAP13 ZFR2 MEMO1 POLD1 SNHG3 RGS22 SMIM15 SELENOW ZPBP2 MAMDC2 KDELR2 MRPS6 GYS1 NT5C CNN3 MTSS2 ACOT2 STARD13 UBIAD1 MMP28 MARCHF3 MSI2 SLC46A1 RPLP0 FAHD1
IBA57 JPT2 AMDHD2 WDR1 TOLLIP ZCRB1 PCM1 SGCG SENP3 NOC4L FAM13C PTPN23 FAM178B LDHA NHLRC1 TUBA1A PRDX5 SCAF11 RPS20 SEC22C PDGFB KLHL31 ZFP36 RNF111 TRA2A
TFG PPP6R1 FADD ZNF148 KLF10 AKAP8L HOXA3 MRPL30 CLCNKA LRRC8A RALGAPA2 TRIM55 BAZ2A MYBPH EHD2 CLPTM1L DENND10 CPSF6 TRAF5 STX18 DOCK8 NBEA PTPRU SARNP ANKRD44
CDC42SE1 KLHL40 ARHGAP10 MANEA MRPL57 TTC9 SEC31B RILPL2 ANKRD46 GPHN DESI1 TBC1D7 DNM3 CIAO3 IFT22 POLA2 LGALS3 TRMT61B WDFY3 SEC61A2 ARMCX1 SDE2 SNORD55 LAPTM4B DENND2B
PAQR7 THOC1 FAM187B CAMK2G RCHY1 TM6SF1 WDR33 EZH2 SOHLH2 RIPOR2 GPR157 NAXE RANBP6 FST TNFAIP1 ADIPOR1 SULF1 ELAC2 TJAP1 MMD ISL1 SAMD10 MEF2B EMP2 MCEE
CSTF1 EFCC1 TMEM37 DOP1A ATP10D UCP2 VAPA COBLL1 GSTM5 MKS1 UNC45B MAP3K4 PRICKLE1 OPA3 BBS12 DDX27 GID4 PCED1B TPM3 RTCA PXK MIR574 ISY1 STX8 PDCD5
MRC2 MEGF9 CHKB FAM117B NME6 NOD2 HAUS8 MIEF2 UNC119 SLX4IP GNE PPHLN1 DTNA TBP RSAD2 MAP3K2 AP1G1 YEATS4 YTHDC1 GIT2 ARF3 ATP2B1 PDP1 RNFT2 CUL5
YARS2 PLEKHA7 TTC1 CACYBP SNX4 RHBDL1 NAA60 ITGB6 GTPBP6 VKORC1 CEP63 ZFAND3 RPS6KB1 STRN PLEKHB2 TNS2 COMMD10 DDX50 PCDH1 ERO1A VAMP5 LAMA5 EEF1A1 THUMPD1 TYK2
GLIPR2 CNOT10 CIB1 MPDU1 TSPAN18 TNFRSF13C ANKRD6 DDX54 PSMD5 AASDH NT5C2 NUP58 HS1BP3 PAFAH1B1 MIR762 PINX1 DRAXIN PHYHD1 AKNAD1 TMED3 MRPL12 PER2 DNAAF11 ATP2A1 FAM110A
PPP3R2 MUSTN1 OXR1 ITSN1 EPG5 YBX3 WNT1 MASTL ATG10 FOXF2 ENY2 CRADD ADCY8 TOP3B SNX25 PSTPIP1 METTL6 TMEM25 RGS19 TLE2 MYH1 CTBP1 ATAD2 GRK4 RNF8
TSPAN2 RPRD2 USP13 ALKBH3 POPDC3 LMBRD1 LCA5L LRIG3 C1QTNF3 RRM2B TXNL1 ANKHD1 SIPA1L1 SLC9A8 NCAM1 ITSN2 ACOT7 ANKRD50 NUP188 SEMA3D CHID1 IGF1R TOMM22 HAUS2 SOCS3
EZR KIF16B GDPD1 ATP5F1C WFS1 MRPS23 VPS26C STAC3 IDH3A CORO2B NIPSNAP2 MRPL20 WDR26 KDM7A CEP83 NEURL4 SAMD4A DET1 POLI HTT ITGB1 TAF4 EXOC2 CXCL12 RPS19
PPP1R10 MINDY4 LRRC8C HDDC3 LARP6 FAM168B COX4I1 GPR180 COA8 ULK4 SBK1 MYBPC1 PGAP1 MAX SEMA4B GALNT9 FBXO22 MYC RPL41 CLCC1 AGO3 CNTN5 SEC14L2 MYO19 GPRIN3
TBC1D24 PPM1E HSF1 TMEM167B KAT6A TWF1 PHF19 LMCD1 PGS1 ING3 MYO1D MYBPC2 TATDN3 ELF1 ERP44 VWA1 FNDC5 BTBD9 ZFPL1 TRAF6 PLGRKT NRM PHF13 CCNG2 ATAD2B
SLC37A2 S1PR2 STAM2 RWDD1 HSPD1 TXNRD1 USP27X CBLL1 PLCB1 STK32C VAV3 MID1IP1 MED28 HRC REM1 ENTR1 DHX34 FKBP1A METTL16 HES6 WDR90 ATP6V1G2 SCN4A TUSC3 RPRML
TANC1 EIF4EBP1 DTYMK RRAD RPP38 CTXN2 CCN4 WDR7 ANXA9 YAP1 RPS6KC1 RIN1 RIOK3 TMEM9 PHF1 ATP6V1F TYW5 EPHA10 CNN2 L3MBTL4 CHFR MET PGGHG TIAL1 AGFG1
RAD51AP1 RAB30 MDC1 PRKAB1 SREBF2 MRPS33 SIVA1 DIS3L2 FMNL3 PACSIN2 SNAPC3 TMF1 APOBEC2 ANGPTL2 CLTA SEMA6D PIK3C2A TNNT3 CRELD2 DMRT3 AGK PPM1L CSTF2 R3HDM4 RGS14
ASAH1 F2 NDUFAF4 UBXN8 PBXIP1 CAMK2D ADRM1 PPP1R14B BRAF TRIM26 AJUBA THOC5 ANTXR2 ADD1 PARD6B TGFA ADAM2 TTF1 DDI2 ZNRD2 RCAN3 RAB18 SHANK3 THSD7A OSTF1
BPI SLC39A14 SH3GL3 NDUFC2 TMEM132B EIF3B MYOD1 POMT1 MGAT1 EIF2B3 DHX30 ABCC9 EIF5B PSMB1 CLYBL DCHS1 HSD17B10 RAE1 PITRM1 GMCL1 HINT3 ZFP90 RYR1 VEGFA MAPT
TXNDC11 RPL14 PLEKHM2 CEP120 BAALC DENND2A IQCH SLX9 ARHGEF39 MINK1 ANKRD52 TBC1D1 UBE2G2 DHRS3 PCNX4 POLRMT PRRC2B MYCBP2 NDUFS3 ANKDD1B MTMR2 RAB11A NARS1 GSS ALDH3A2
PUS7 RANBP1 BPHL SEC13 RAB31 SAP30 LYPD6 EIF2B1 THAP1 DSN1 CKLF SH3GLB1 CDCA2 SLC35F5 UGCG FAM220A DDHD1 NCK1 HDAC11 PRKAB2 GSAP AGPAT2 BRD2 PBX4 ZBTB49
CLGN FBXL7 NRTN TAF15 PRPF3 CAPZA2 PYCR1 UNC13A TMA16 SHARPIN DSCAM XPO6 LIMS2 PEX2 DDX55 KLHL17 GCN1 ADAMTSL2 MOB2 ERN1 FILIP1 CHCHD3 WDR25 CLTC RPL10A
NUP62 RAD54B AFG2A SNHG10 MED18 LRFN1 HYCC2 SYAP1 THRA PYCR2 NEMP2 BTBD7 DEDD2 MRPL40 SMIM11 SMNDC1 RAPH1 CDC42BPB DMWD SLC35A4 GGT7 BACH1 EFHD2 NECAB3 POFUT1
ALG3 SNX15 TENT4B SZRD1 PNN PIEZO1 CCT4 DGKD IMMP2L CD63 GTPBP4 MEAF6 CNOT2 NFIL3 SDHAF1 EAPP SMAD7 SMYD1 SLC25A34 GEM BCL6 SLC31A2 ALKBH7 PITHD1 FBLN1
NISCH RPS19BP1 COMTD1 HECW2 WRN SNX32 DHX16 MTTP TRPV3 CDK11B NOS2 LMO4 ADSL TNFSF15 SLC5A3 HSPA5 PSMD4 SACK1H CEP70 CASZ1 INIP MICALL1 CMA1 COXFA4 OSGEP
GOLGA4 UQCRFS1 SEC22B TMEM129 ARFGEF2 RNF13 WWC2 HID1 CCDC57 ABHD2 CBARP PLIN2 RCE1 ALKBH2 LHFPL3 KCTD9 LFNG TBC1D22A SLC44A1 VWA2 MYL9 GFRA3 TRMT112 UBL3 SHPRH
ABHD10 RBM4B TANC2 NAPA BTG2 NTHL1 CNST FBXL22 GTF2H5 CERS5 PIP4K2A NSMCE2 GMEB2 RBM45 ZNF292 RETREG3 MYLIP MYOM3 SGMS1 CDK20 ZRANB2 TOP1MT SNORD83B PLEKHF2 RFX1
DMPK ARIH1 THEM4 NSMCE4A TUBB6 CCN5 LYAR IARS1 BEND3 DTD2 LRP11 ADGRG2 HNRNPH3 SLC25A4 AKAP5 PTPN13 WAC SPG11 ELP1 CLDN23 TRNAU1AP MGLL RFC4 GJA4 BZW2
TRIM54 PANX1 ALDOA HDHD5 TMEM182 LRP10 LRRK2 TESK1 ARRB2 MXI1 SLC23A2 ERFE ZFP36L2 UBE2B MTERF4 PPP3R1 MIR491 SOCS1 FBXL20 CEP72 AP4S1 CMBL TBC1D13 ARPC2 BMPER
HECTD1 MPPED2 PABPN1L PITPNB PATL1 TFEB LITAF UBXN1 ADAMTSL5 CAMK1D ALG1 YTHDC2 TMEM65 HERPUD1 BCR LMBRD2 GPT2 MSH6 SLC46A3 SYNC GSN SEC61A1 PINLYP COMP NOP2
ASAP3 FAM76A BRCA2 CHN1 KIF1A ORC4 CIRBP BAG2 AKT1 RRN3 MRPL41 STAT3 RNF216 SORBS1 BAG1 SNX31 PPP1R9B HSDL1 WDR6 E2F8 PER1 TCF12 BET1 DNAJB5 SSH1
NOL6 SCAP TPD52L1 PGLS ACSS3 ATP13A3 GATC SVBP LATS1 DCDC2C RPE GALK1 DVL1 UBE2J1 LPIN3 EDF1 SLC66A3 RUNX1T1 RUNDC3A MAP2K4 GLUL DNAJC1 RETREG1 NDUFS7 RAB9B
VPS9D1 CCBE1 FOSL1 SMLR1 RPF2 VPS13C PSME3 RIMBP3 ACBD3 PGAM2 MYRF ART5 DLEU7 LRRC27 TNNI2 ABHD15 OLFML2B MPHOSPH8 ZDHHC6 SEC14L1 KHDRBS3 CUTC PGPEP1L ACAP2 MAPK7
CCDC141 SMAP2 CC2D1B NSMCE1 FEZ2 NDUFA8 PLEKHM1 TBC1D10A CCNT1 TMEM126A PHACTR4 COBL SPTLC1 POPDC2 STON2 SH3BP5 ANKRD2 USP2 PRXL2A VPS18 COG5 CSRNP2 CSGALNACT2 AFF4 TUBD1
DIMT1 TUBB2A UBTD2 FKBP2 GSTCD GAL DONSON NUP107 TGM2 FRA10AC1 PAK3 SLC6A17 CACUL1 POLR1H KLHDC4 PUM1 RDH10 NGLY1 CAAP1 PIAS2 MYOZ2 GNPNAT1 OTULIN ARL6 ME2
GADD45A SLC35G1 CCSER2 HMGN1 CIAO1 GPR107 GAS2L1 RASSF3 PDSS2 GATA2 ZFPM2 RASAL2 EIF4A2 NSF ILKAP LENG8 CCS UBE2D1 NUDCD1 RBM25 AKAP11 EIF4E2 CD164 ME3 MAP2K5
SCAMP2 SNAI2 P3H2 TMEM170B PANK2 ANKRD40 KDM5B CHCHD4 OBSL1 TCP1 HSP90AB1 RBSN CDC42EP3 ESRRA UBXN6 TUBB2B PGM2 SYNGR3 BCAR1 NKX3-1 LRP6 NEDD4L INTS14 CYP46A1 PPP2CA
OLFML2A MRGPRE SORT1 GPATCH8 PCOLCE RTKN TATDN2 GINS3 TTC14 CRTC2 SKA3 CAVIN1 SIRAL1 ARL1 NTAN1 SAR1B NPTN MOB1A MAP2K2 GPATCH11 CNR1 VPS37A RAPSN NANOS1 SCPEP1
TBK1 SLC22A23 CMTM7 MDP1 LRIG2 DOCK3 PPP3CA PRIM2 GATA3 PCCA ATP6V1G1 SMIM14 HARBI1 RXYLT1 NEK9 MYPN GRHL3 BCL2L11 FAM163B GSDMD ATP6V1H RHOQ MYO5A MORN2 GPN3
B3GLCT NRP2 AP1AR TTC28 PDCL3 ZBTB44 PPME1 TMEM150A MAP4K4 CD83 NRN1L NUB1 YKT6 ZER1 UBE3C RAD54L2 NSUN3 ATG7 PALM2AKAP2 INTS9 EDC4 DAAM2 ZMAT3 TMEM14C DCAKD
MIB2 SYT10 POU4F1 FLOT1 BANF1 C2CD5 UBE2V1 MAFA RAB3IL1 JAG2 MRPL15 CNIH3 TRAP1 RNF115 UBE2F MTMR9 CCDC126 MIR486-1 MOGS MARCHF11 GEMIN4 ASNS KISS1R SLC35B1 SRP19
NCOA7 TDRD9 CMTR2 ST7L EEF1D HSPA8 POPDC1 TRMT10C SBK2 RAP1GAP2 DHX40 CADM1 ABCC10 DBN1 BTG1 DNAAF1 TRIM72 SPTBN4 BAK1 CACNA1B SUMF1 CHCHD1 HECTD3 ACHE DNMBP
MRPL42 FRS2 DCAF13 TMEM80 FAHD2A SEL1L BRIX1 PUF60 SURF6 PPA1 NFAT5 CRYL1 CHRNG KANSL1L LSM4 SCRN1 BOK MBD2 SH3PXD2A F2R ARMC6 FXN DCLRE1C YWHAG KREMEN2
GARIN2 TRDMT1 LATS2 PXDN ZFP62 CCDC30 HSPB8 CLCN6 TAF5 SCX SOX12 TPI1 WWP2 RNASEK ULK3 CDC34 CBX4 FN3K COL5A1 RNF44 LONP1 GAK SEC24D METTL25B USPL1
DCP1A TMEM185B POLR2F SLC71A1 SLC9A7 PLEKHH3 SLC25A40 ABHD6 VPS37B UNC5B TMEM191C NUDT8 ARF1 MSMO1 ABCG2 SORCS2 PADI4 XPOT WDR18 EGLN3 TAX1BP1 GLT8D2 UBR4 RNF121 ARMC9
LMNA ZFYVE16 PROSER1 DDB1 PATJ OTOS ACVR2A SLC22A4 QTGAL FGGY INO80D RAB44 ACTN3 PLA2G2E MYSM1 SLC48A1 SSX2IP GLS KCNQ1OT1 LPCAT3 EXO5 NOTCH2 FAM131C MEF2C GDF10
TTC21A H2AX MADD SPARC MRTO4 CGGBP1 RPL27 NUDT18 COX20 PARM1 LRTM2 AKAP10 SLC39A9 PTPN9 TRPM7 PSMD6 MRPL55 PAIP2 PTPRVP RAPGEF1 IRAK3 JRK ISG20L2 VLDLR LDB3
NOL9 CASP2 ASB3 MAPRE3 CAPN7 YWHAB KLHL21 SYPL2 RPS3A ARHGEF10L FAIM RBM7 MTF2 RUFY2 IQGAP3 NAA16 TTC4 CCT8 SNAPIN NDUFV2 TBC1D2B PLA2G15 PDIA4 CD68 LGALS1
ZC3H10 CWC25 TNFRSF11B SCAF8 PDCD6IP KLHL14 PKDREJ SNAP47 UBA52 CEP68 DNTTIP2 RAB21 PLD1 NES TAC4 GCSH CDK14 PPIF MIR135B UEVLD PIM3 RCC2 PKP2 AAGAB SUN2
APC DDX51 ZC3H6 SIRT1 NIT1 SMARCD2 OGN STPG2 RARS2 ARHGAP35 IFT46 ENTREP3 GABPB2 EPRS1 ELAVL1 SARAF STX7 NDUFA10 FA2H KIF5B FDFT1 EIF3E ESPL1 LRP12 DDX23
DCLRE1B GMPR OTUD6B PAK2 USP36 SSH3 NMNAT1 TGS1 LARP1B CHRD MOB4 USP42 GNG12 PHLDB2 TES CKM SLC7A4 RRP1 WARS1 FNDC3B TATDN1 STK25 SLC25A33 VPS13A NEAT1
LYSMD3 KPNB1 SART3 CBX6 PTGIR MTMR4 DZIP3 KEAP1 THOP1 NELFA VARS1 ATP7A PPP4R3B HORMAD1 TNPO1 MDH1 UBN1 CAMSAP1 DHRS7 DRG2 TRAPPC3 ARFGAP2 COPS6 MED9 MCC
GK5 ZC3H3 TSC2 AFG3L1P USP30 PDPN TMED7 GPR156 PDE4DIP SFXN1 AP3S2 MICAL1 SLC13A2 RNF126 BNIP3 SPRTN EHD1 ABCE1 MMAA PPP1R16A RELL2 PLEKHF1 RAB11FIP1 DDX21 MS4A10
CAMKMT BPNT1 ARHGEF37 SEPTIN11 ST6GALNAC4 MIR138-2 IFI27L1 SGSH MSRB3 RAP1GAP SPATA13 DCPS ARL5B SNRPA GFOD2 GNPAT SLC25A26 AGTRAP SGCD CDKN2AIP REV1 PYGM RSF1 FOXRED2 OGFOD2
POLR3B LMLN SH3GL1 CITED2 MEF2A CCDC6 KLHL27 TM9SF3 FHDC1 GSTP1 METTL1 SECISBP2 ZMYM2 PLXDC1 KIZ SERINC2 B4GALNT2 PPTC7 KDSR MORN5 GGCX GAA FAM110B LDAF1 HJV
GAMT PLEKHB1 MTMR6 SMAD3 XPC GNAZ SERTAD1 CDK10 MARCHF8 RALGPS1 VTI1B CEBPD RUNX2 DDX18 SLC25A29 DHX8 RRP36 RANBP3 PSMA1 NDUFS5 PLS3 LHFPL6 EHMT1 ZZEF1 HMGN2
RABGGTB NR6A1 PIGO CRIP2 TBL3 FOXP4 TGFBRAP1 OBI1 HYOU1 JAK2 TWSG1 PEX3 GALNT6 SRSF2 MYBL2 WDR36 GEMIN7 FXR2 PSMG1 ATRN DDR1 VGLL3 FAM228A TRABD WNT4
MPC2 GNB1 GLE1 CYTH1 MAPRE2 DUS1L FLII PVR ODF2 PPP2R5B PLA2R1 ZBTB21 TNFRSF12A ENGASE GPR37 REPS1 YME1L1 OSMR SRFBP1 MXRA7 PGRMC2 TTLL5 VWC2 FRZB PLAGL1
MCRS1 MMADHC SYT17 MIR761 SEPTIN10 IVNS1ABP PKM FZD9 CTU2 NUP214 ATF7 CASTOR2 HSPG2 SLF2 PALMD CISD1 FBXO31 NFX1 STIM1 FZD7 PIK3R1 CISD2 ELOVL4 TPD52L2 CDCA4
TACO1 SIGLEC15 CD47 INTS7 OSBPL8 DSTN PTCH1 SCAI ERICH6 COX16 CTBS BAG5 SH3RF3 DBNDD2 C1GALT1 CDSN H1-4 IP6K3 NMRK2 FASTKD4 CTXN3 CCDC59 PMS1 MRPL52 MTMR1
CSNK1D ZBTB11 PEX10 EAF1 SPTY2D1 SPPL2B NR1I4 NUSAP1 PMPCA EID2 RHOBTB1 TCP11L1 WIPI2 ALCAM UBB MRM3 ACLY FFAR4 KBTBD7 PAXBP1 SRRD CMSS1 ZSWIM8 LASP1 FHL1
MCMBP SCO1 SLC25A11 RPL36 GJD4 MORN1 TUBA8 TBC1D10B ATP6V0B THAP4 ENPP5 PIK3AP1 UBA2 SACM1L SH3BGRL3 VWA8 GTF3C3 VPS13B SUSD3 PRDM2 IFT38 LAMA2 ALPK3 MAP4 ABCF1
HS3ST3A1 ANXA6 PARP1 SMAD4 TRADD SERPINA6 EIF3G TBC1D19 DES PURA SMIM8 RANBP2 TAB1 PRSS33 HECA SMARCB1 GLRX3 ECT2L MCOLN1 MFNG STARD5 SEC63 SCAF4 DISP2 ARRB1
GTF3C4 MRPL39 IQCC TTPAL CCDC43 RBPJ LAYN NFKBIE NINJ1 OCLN FBXO17 MAL2 LTV1 EIF2D LRRC30 EHD3 PVALB MYEF2 OLA1 VCL TBC1D9B TMEM117 MCCC2 HMGXB4 ROCK2
MED23 STOML1 CHST10 NKIRAS1 SSNA1 GADD45G ABCB10 LRCH1 FKBPL GPD1 ST13 CAV3 KY TSNAX COQ9 VPS4A SRSF7 ZKSCAN8 ZDHHC16 LGALS12 PALLD PRDM5 SHISA4 COQ2 UQCRC2
NDUFS6 BTBD19 CNNM4 ADCY9 CSDC2 ZDHHC14 DDN RPL22L1 NARS2 NUP54 UBE3D ORAI1 SYNRG SOD1 RBMS1 HNRNPDL GKAP1 IER3 ASS1 MMP11 ELOA IGSF3 TMCO1 KIF3B CDC25B
IGF2BP2 VWC2L TSIX IFI30 LMOD2 CHCHD7 DYNC1LI1 SH3BP1 HMOX1 CEP350 WFDC1 LGALS4 TNFRSF1A MBTPS1 TBCK CDK5R1 MTMR10 SLC25A18 STK10 NUP85 STAM INF2 SGIP1 RHOD BNC2
DGAT1 SHD FHIP1B PCBD2 TBCEL MANBA MIR191 ATP11A SGPP2 GGCT LNPK EIPR1 REPIN1 MGAT4B PRSS23 XRN1 ADGRL1 TNFRSF11A OST4 RBM24 G2E3 CCPG1 OGA TXN2 CASD1
CEP85L UBE2J2 LAMB3 RMND5A SPCS1 TARS1 DEXI RMND1 AVPI1 PXMP4 PALM TUSC2 CCDC88A TUBA1B CACNA1S JAM2 CHORDC1 ABCB4 STXBP1 CFAP184 RHBDF2 CDCA5 SLC25A17 GEMIN5 RNASEH2B
UBE2QL1 DUSP5 PFDN5 TSGA10 DUS4L RFX7 CD109 MIR194-2 WDR76 PRTG LAMC1 GTF2H3 TMEM147 TMEM198 ALG6 BCL7C EML6 B4GALT5 WWTR1 CDK16 LANCL1 PPIL4 CAMK2N1 FAM171B GNA11
PTS PELP1 RAB22A SLC4A2 LRRC47 SPESP1 RASGRF2 HILPDA L2HGDH TACC1 ASCL5 SYPL1 CREBBP RPL22 PPFIA4 GPRC5B COL16A1 DAP AFF1 SNAP29 TCEA1 TDRKH SCN5A TMEM9B RABGGTA
ATP6V0D1 LAMTOR1 XIRP1 L3MBTL1 SERAC1 MIGA2 AIMP2 UBC MAPK8 NPC1 TAOK1 FAM174A HSPB3 PLXNA1 CDS1 DERL1 ZBTB40 OPA1 C1QBP TXNL4A UBQLN2 REXO4 ADAM32 PRUNE1 ADPGK
FKBP5 NNT TAF1C PURB RCAN1 SRGAP3 KLHL2 PSMG3 PBRM1 SNX18 MYH3 NIBAN3 AGBL3 UBALD1 UBE2C DCTN1 BCL2L13 FRS3 CENPS HERC2 CUL2 PEX12 SNORA31 CNOT8 ZDHHC1
RHPN1 TMUB1 TONSL ATP5MC2 HOXA11-AS SYDE2 EID1 EPS15L1 MXD4 HPS3 ZCCHC4 RAB3GAP2 HCN3 FGFR4 LEPR CPAP POLR2C ADPRM RPL18 EWSR1 FBXW4 IFT20 CHRNA1 TRIM3 NECTIN2
RING1 PPIB SLC38A6 BBS5 C1D FAM53A NUTF2 TNKS2 FAM163A ZBTB7C COMMD5 DPH6 HDHD3 TSLIG3A NXPE3 COL24A1 OSBPL2 NEDD1 AZIN1 ARL6IP5 ACADSB YTHDF3 PON2 GALNT2 NACC1
VPS33A GORASP1 SPG7 RAB1A PKIG SLC25A39 COMMD7 MAN2A2 ZC3H12A PSMD2 CIAPIN1 CCDC88B NUPR1 ETFB SMPX DCBLD2 ASB6 WDR55 LHCGR DYNC2I2 COPZ1 ATXN7L3B POLR1D COX15 POLK
ANGPTL4 CELF1 MBD3 LRRC14 ADAM15 DDX39B METTL5 ATP13A2 MFSD1 DUSP1 ARB2A WBP1 NUP205 ZNRF2 RAP1B RECQL4 ARMCX6 PDIA5 BTBD17 RHOF CHD3 DBI LRBA PRPF6 PAFAH1B2
HEXD RHOC PDK1 P2RY2 KIFC1 TMED4 RFC1 PDLIM2 G3BP1 EXOSC7 FLYWCH1 KBTBD3 FAM219B HERPUD2 SUGP2 SAR1A WNT10A NAP1L4 MED21 PDCD4 DDX20 KLF5 RNU11 TOB2 SCLY
STK39 ERGIC3 HLF SPOCK1 TIMM44 DVL2 OXTR STK38 SNX9 GRAMD1A PTPA COX8BP NEDD4 ABCC1 TTN AHDC1 PRMT1 TSPO PGM2L1 IZUMO4 CLEC2D OTUD1 UBE2H USP48 ZDHHC3
MRPL43 NHLRC4 DNAJB12 FUT1 SCIMP TUBGCP2 TMEM123 LOXL4 SPRYD4 SIL1 AKAP9 MRPS18A MIR206 PPIL3 ACYP2 TMEM127 MAN2B2 LRRC59 DNAJC13 GPR155 TXLNA ZMYND10 DENND6A EYA3 ST3GAL1
TAOK3 GNAI1 ASB10 DHRS11 BOP1 ADGRE5 PNRC2 ACADVL FPGS IL21R EDA2R WDR89 KLK11 DDIT4L NABP1 FBH1 COPS8 PTK2 TRIM36 MRPS16 ARSJ EIF1AD TEF BRD1 ECE2
EIF4G2 PPP1R14C P4HA1 DMTF1 MAP2K3 TXLNB MEIG1 ACTA2 B3GALNT1 NOP56 DGKH HSPB2 NR3C2 ANAPC4 PIK3R2 TENT5B PHF12 CRY2 NUDT19 TMEM183A MAVS PCNX1 GOLGA7 SNRPD1 RAI14
PTDSS2 PDK3 RRAGC DYRK3 KDM3B PTGFRN SIAH2 CHD1 AGAP1 CPQ SEC11C USO1 TRIM44 WAPL COG6 CLIC5 HDHD2 MACROH2A1 MYL12B CRYAB TPT1 CYP20A1 RNF11 GMPPB SUN3
HTRA1 TOR1AIP1 MARCHF2 SLC29A1 PGPEP1 DHX33 NIPAL2 THUMPD2 CMPK1 TMEM126B GDPD5 LYNX1 PPP6R2 TPM2 UBXN2B DYRK2 MALAT1 PLCXD2 MOB1B ELOVL7 CHAC1 POLD3 MED17 BIN2 ENO3
IFT172 TPPP COPS4 WNT7B LRRN1 SPRY1 NACA HIPK3 ROPN1L TENT5C ERCC6L2 BRAP ANKIB1 EXOSC1 KAT14 TIGD2 OPTN RBM17 EXOC4 DTWD1 YIF1B HM13 RPTOR LIMA1 DEDD
MIR210 KLHL18 CALU DPP3 BLOC1S5 SLC9A9 PPIC SRP9 GPAM TPK1 ANAPC2 PRADC1 LETMD1 MRPL1 SNHG6 NDUFAF5 MAGI1 SC5D PADI2 RAD51C LPIN1 TFAM SSBP3 NME1 EEPD1
SMG1 ADRA2B AKIP1 SRRM2 AP4B1 ARL5A MAML3 PARP4 TPPP3 PDIA3 ACSL4 TCF7L1 TRIQK FKBP3 SYNPO2L MBOAT2 PCGF2 ARHGAP24 TPH2 GGA3 B4GALT2 FGD6 AMACR GARS1 CCNYL1
IRF2BP2 LSM14B TMEM231 POGK TNNI1 JMJD4 PLEKHA1 HPS1 CCNDBP1 INSL6 NKIRAS2 G0S2 MRFAP1 COA5 CCDC62 SNX21 PCID2 DPP9 EXOSC8 CHRNB1 PCGF3 YPEL3 MOB3C AP5Z1 TMEM106C
TM2D3 SMIM10L2A SCG5 CGREF1 MRPS5 RNF166 GET1 DNAJC15 RUSC2 MRPS2 NR2C2 DUSP23 LIMK2 SLC7A6 ADORA2B PIGC PLD2 PSPN ACSF3 SLC25A32 FN3KRP ENC1 ANKRD13C MYOM2 NDUFB10
HSPA9 APMAP PDLIM7 PET117 SMYD4 LYRM2 RFLNB COXFA4L2 BCL2 RNF123 USP20 SNAI3 CALM2 SLBP EIF2AK4 ERBIN GLYR1 HAPLN4 PPP1CB DEAF1 VAMP4 EIF2B5 FGF21 FOS CCNL1
CLIC1 ALMS1 PRKACB FBXO25 PXN TET3 GTF2B VPS37D TSPAN15 EEA1 PPP2CB AMOTL2 ADPRHL1 DENND5A CACNA2D1 TRIB3 NUP50 CAPN2 SREK1IP1 RNF17 ZBTB9 MYH9 SNX24 HUS1 GABPB1
PVT1 MIF TADA3 TMEM168 STOML2 ARFGAP1 CYB5R3 CAND1 EML1 AHSA2P UQCC2 FAM171A2 CSDE1 SRSF6 SMPD3
